Klebsiella oxytoca: curated Gene Ontology annotations
Source: UniProt-GOA
Evidence codes: EXP inferred from experiment; ISS sequence or structural similarity

FAD binding (molecular function, GO:0071949)
- hpxO (FAD-dependent urate hydroxylase): enables, ISS

FAD-dependent urate hydroxylase activity (molecular function, GO:0102099)
- hpxO: enables, ISS

oxidoreductase activity, acting on paired donors, with incorporation or reduction of molecular oxygen, NAD(P)H as one donor, and incorporation of one atom of oxygen (molecular function, GO:0016709)
- hpxO: enables, ISS

proline:sodium symporter activity (molecular function, GO:0005298)
- putP (Sodium/proline symporter): enables, ISS

protein histidine kinase activity (molecular function, GO:0004673)
- ntrB (Sensory histidine kinase/phosphatase NtrB): enables, ISS
- zraS (Sensor histidine kinase ZraS): enables, ISS

urate catabolic process (biological process, GO:0019628)
- hpxO: involved in, ISS

cytoplasm (cellular component, GO:0005737)
- ntrB: located in, ISS
- zraR (Transcriptional regulatory protein ZraR): located in, ISS

plasma membrane (cellular component, GO:0005886)
- gdx (Guanidinium exporter): located in, ISS
- zraS: located in, ISS
- araE (Arabinose-proton symporter): located in, ISS
- mhbT (3-hydroxybenzoate transporter MhbT): located in, EXP PMID:22729544
- lacY (Lactose permease): located in, ISS
- putP: located in, ISS
